GO term: post-chaperonin tubulin folding pathway
Species: Danio rerio
Database: Gene Ontology annotations
Description: Completion of folding of alpha- and beta-tubulin; takes place subsequent to chaperonin-mediated partial folding; mediated by a complex of folding cofactors.
Identifier: GO:0007023
Parent terms: is a tubulin complex assembly
Aspect: biological process
Evidence codes: IBA biological aspect of ancestor; IEA electronic annotation; ISS sequence or structural similarity

Genes annotated directly (4):
- tbcelb (tubulin folding cofactor E-like b): involved in, IBA
- tbcc (tubulin folding cofactor C): involved in, IEA; IBA
- tbcd (tubulin folding cofactor D): involved in, IEA
- tbce (tubulin folding cofactor E): involved in, ISS; IBA
